dilated cardiomyopathy 1GG
Caenorhabditis elegans, Alliance of Genome Resources disease annotations

A dilated cardiomyopathy that has material basis in mutation in the SDHA gene on chromosome 5p15.33.

Identifier: DOID:0110435
Synonyms: CMD1GG
Parent terms: is a monogenic disease; is a dilated cardiomyopathy
Evidence codes: IEA electronic annotation

Associated genes (2):
- sdha-2 (Succinate dehydrogenase): implicated via orthology, IEA based on SDHA (Hsa)
- sdha-1 (Succinate dehydrogenase): implicated via orthology, IEA based on SDHA (Hsa)
